# abnormal ventral interneuron 2 morphology

Organism: Mus musculus
Source: Mouse Genome Informatics, Mammalian Phenotype annotations of single-gene genotypes

any structural anomaly of the ventral interneurons that project ipsilaterally, extend axons caudally across several segments, have both excitatory (V2a) and inhibitory (V2b) subclasses, and are characterized by expression of Chx10, Gata3, Irx3, and Lhx3

Genes whose perturbation gives this phenotype (9):
- Shh (sonic hedgehog signaling molecule): Shh<tm1Ptch>/Shh<tm1Ptch> PMID:15075292
- Ascl1 (achaete-scute family bHLH transcription factor 1): Ascl1<tm1(Neurog2)Fgu>/Ascl1<tm1(Neurog2)Fgu> PMID:11825874; Ascl1<tm1And>/Ascl1<tm1And> PMID:11825874
- Zc4h2 (zinc finger, C4H2 domain containing): Zc4h2<em1.1Yqd>/Zc4h2<em1.1Yqd> PMID:31336385
- Hhat (hedgehog acyltransferase): Hhat<tm1Ptch>/Hhat<tm1Ptch> PMID:15075292; Hhat<tm2Ptch>/Hhat<tm2Ptch> PMID:15075292
- Olig2 (oligodendrocyte transcription factor 2): Olig2<tm1Rth>/Olig2<tm1Rth> PMID:11955448
- Neurog2 (neurogenin 2): Neurog2<tm1.1Meg>/Neurog2<tm1.1Meg> PMID:18400164
- Nkx6-1 (NK6 homeobox 1): Nkx6-1<tm1Jlr>/Nkx6-1<tm1Jlr> PMID:10970877
- Rnf220 (ring finger protein 220): Rnf220<em1Chek>/Rnf220<em1Chek> PMID:30177510
- Vsx2 (visual system homeobox 2): Vsx2<tm1.1(DTA)Kash>/Vsx2<+> PMID:18940589

Identifier: MP:0021104
Synonyms: abnormal V2 morphology
Parent terms: is a abnormal ventral interneuron morphology
